Cell type: Mast cell, Kidney, Recurrent renal cell carcinoma
Species: Homo sapiens
Database: CellMarker 2.0
Cell Ontology: CL:0000097
Papers: Single-cell transcriptomics reveals a low CD27 T cell infiltrating state mediated by fibroblasts in recurrent renal cell carcinoma +. Journal for immunotherapy of cancer 2022 (PMID 35121646)
Tissue: Kidney
Condition: Recurrent renal cell carcinoma

Marker genes (2):
- TPSAB1 (tryptase alpha/beta 1): experiment (PMID 35121646)
- TPSB2 (tryptase beta 2): experiment (PMID 35121646)
